# intracellular sodium-activated potassium channel activity

Organism: Sus scrofa
Source: Gene Ontology annotations
Aspect: molecular function
Evidence codes: IBA biological aspect of ancestor; IEA electronic annotation

Enables the transmembrane transfer of potassium by a channel that opens in response to stimulus by a sodium ion or ions. Transport by a channel involves facilitated diffusion of a solute (by an energy-independent process) involving passage through a transmembrane aqueous pore or channel, without evidence for a carrier-mediated mechanism. Sodium activated potassium channels have distinctive properties, including a large single channel conductance, subconductance states, and a block of single channel currents at positive potentials, similar to inward rectification.

Genes annotated directly (1):
- KCNT2 (potassium sodium-activated channel subfamily T member 2): enables, IBA; IEA

Identifier: GO:0005228
Synonyms: intracellular sodium activated potassium channel activity
Parent terms: is a potassium channel activity; is a monoatomic ion-gated channel activity; is a ligand-gated monoatomic cation channel activity
